histone H3S10 kinase activity
Arabidopsis thaliana, Gene Ontology annotations

Catalysis of the reaction: histone H3-serine (position 10) + ATP = histone H3-phosphoserine (position 10) + ADP. This reaction is the addition of a phosphate group to the serine residue at position 10 of histone H3.

Identifier: GO:0035175
Synonyms: histone kinase activity (H3-S10 specific); histone serine kinase activity (H3-S10 specific); histone-serine kinase activity (H3-S10 specific)
Parent terms: is a protein serine/threonine kinase activity; is a histone H3 kinase activity
Aspect: molecular function
Evidence codes: IDA direct assay; IEA electronic annotation

Genes annotated directly (3):
- AUR1 (ataurora1): enables, IDA PMID:16028112; IEA
- AUR2 (ataurora2): enables, IDA PMID:16028112; IEA
- AUR3 (ataurora3): enables, IDA PMID:16028112
